Dystacta alticeps: curated Gene Ontology annotations
Source: UniProt-GOA
Evidence codes: ISS sequence or structural similarity

extracellular region (cellular component, GO:0005576)
- P86679 (Periviscerokinin-1): located in, ISS
- P86680 (Periviscerokinin-2): located in, ISS
